# nimodipine

Organism: Homo sapiens
Source: DSigDB
Evidence: approved drug, PubChem bioassay activity

Targets (18):
- NR3C1 (nuclear receptor subfamily 3 group C member 1)
- ATAD5 (ATPase family AAA domain containing 5): Potency 11.5774 uM; Potency 11.5821 uM
- ADAM10 (ADAM metallopeptidase domain 10)
- TDP1 (tyrosyl-DNA phosphodiesterase 1): Potency 14.9631 uM; Potency 25.4596 uM
- NR1H4 (nuclear receptor subfamily 1 group H member 4): IC50 8.96 uM
- CACNA1F (calcium voltage-gated channel subunit alpha1 F)
- CYP2C19 (cytochrome P450 family 2 subfamily C member 19): IC50 4.0 uM
- CACNA1D (calcium voltage-gated channel subunit alpha1 D)
- CACNA1S (calcium voltage-gated channel subunit alpha1 S)
- CNR1 (cannabinoid receptor 1): IC50 1.736 uM
- NSD2 (nuclear receptor binding SET domain protein 2)
- PRKN (parkin RBR E3 ubiquitin protein ligase): Potency 2.0596 uM
- AR (androgen receptor): Ratio Potency (uM) 24.85 uM
- AHR (aryl hydrocarbon receptor): AhR Potency (uM) 1.67855 uM
- NR1I2 (nuclear receptor subfamily 1 group I member 2): EC50 0.39 uM
- CACNA1C (calcium voltage-gated channel subunit alpha1 C)
- NR3C2 (nuclear receptor subfamily 3 group C member 2)
- CYP2C9 (cytochrome P450 family 2 subfamily C member 9): IC50 1.0 uM
